Organism: Xenopus tropicalis
Source: Alliance of Genome Resources disease annotations
Evidence codes: IEA electronic annotation

Associated genes (1):
- vma12 (vacuolar ATPase assembly factor VMA12): implicated via orthology, IEA based on VMA12 (Hsa)

Disease: congenital disorder of glycosylation type IIp
A congenital disorder of glycosylation type II that has material basis in an autosomal recessive mutation of the TMEM199 gene on chromosome 17q11.2.
Identifier: DOID:0070268
Synonyms: carbohydrate deficient glycoprotein syndrome type IIp; CDG2P; CDG IIp; CDGIIp; CDG syndrome type IIp; congenital disorder of glycosylation type 2P
Parent terms: is a congenital disorder of glycosylation type II; is a autosomal recessive disease
